Organism: Caenorhabditis elegans
Source: WormEnrichr library Phenotypes WormBase 2018
Set type: genes associated with a phenotype

Genes (36):
arf-1, atad-3, C05C8.7, cal-6, cct-2, cct-7, cct-8, cmd-1, copb-2, csn-2, eef-2, egl-45, eif-1, eif-3.D, eif-3.E, fib-1, gld-2, hmgr-1, hrpr-1, kars-1, kin-19, lmn-1, nars-1, ned-8, pars-1,
pigb-1, rars-1, rike-1, rme-8, rpc-2, rpl-4, smgl-1, szy-4, tkr-3, vha-17, Y57E12AL.6

Gene list: diakinesis region organization variant WBPhenotype:0001949
